common wart
Homo sapiens, Harmonizome dataset DISEASES Text-mining Gene-Disease Association Evidence Scores

A viral infectious disease that results_in infection located_in skin, has_material_basis_in human papillomavirus (types 2 and 4). This infection has_symptom raised wart with roughened surface, most common on hands, but can grow anywhere on the body. (Human Disease Ontology, DOID_11165)

Set type: disease
Association: gene-disease associations from automated text-mining of biomedical literature
Measurement: association by text-mining

Genes (10):
- CLEC6A (C-type lectin domain containing 6A)
- CLEC4E (C-type lectin domain family 4 member E)
- MRC1 (mannose receptor C-type 1)
- NFIC (nuclear factor I C)
- NFIX (nuclear factor I X)
- CD209 (CD209 molecule)
- LGALS3 (galectin 3)
- CD80 (CD80 molecule)
- CD40 (CD40 molecule)
- CD4 (CD4 molecule)
